Organism: Caenorhabditis elegans
Source: Alliance of Genome Resources curated wild-type expression

Genes expressed here (36):
- eol-1 (Decapping nuclease): (Nematoda Life Stage, in situ reporter) PMID:25274815
- pag-3 (Zinc finger protein GFI1 homolog pag-3): (Nematoda Life Stage, in situ reporter) PMID:9169852
- lgc-37 (Ligand-Gated ion Channel): (Nematoda Life Stage, in situ reporter) PMID:27740909
- snf-11 (Transporter): (Nematoda Life Stage, in situ reporter) PMID:27740909
- acr-5 (Acetylcholine receptor subunit alpha-type acr-5): (Nematoda Life Stage, in situ reporter) PMID:33378642
- dkf-2 (Serine/threonine-protein kinase dkf-2): (Nematoda Life Stage, in situ reporter) PMID:19671928
- bicd-1 (Protein bicaudal D homolog): (Nematoda Life Stage, in situ reporter) PMID:21205795
- gab-1 (Gamma-aminobutyric acid receptor subunit beta): (Nematoda Life Stage, in situ reporter) PMID:27740909
- exc-7 (RRM domain-containing protein): (newly molted young adult hermaphrodite Ce, expression assay) PMID:32550450
- inx-8 (Innexin-8): (Nematoda Life Stage, in situ reporter) PMID:19621339
- ceh-41 (Homeobox domain-containing protein): (L4 larva Ce, in situ reporter) PMID:32814896
- ceh-89 (Homeodomain-only protein): (L4 larva Ce, expression assay) PMID:32814896
- ceh-30 (Homeobox protein ceh-30): (L4 larva Ce, in situ reporter) PMID:32814896
- npr-10 (G-protein coupled receptors family 1 profile domain-containing protein): (Nematoda Life Stage, in situ reporter) PMID:34465863
- pdfr-1 (Calcitonin receptor-like protein 1): (Nematoda Life Stage, in situ reporter) PMID:23143519; (Nematoda Life Stage, in situ reporter) PMID:33378642
- ceh-48 (One cut domain family member): (L4 larva Ce, in situ reporter) PMID:32814896
- ceh-38 (Homeobox protein ceh-38;One cut domain family member): (L4 larva Ce, in situ reporter) PMID:32814896
- zag-1 (Zinc finger E-box-binding homeobox protein zag-1): (L4 larva Ce, in situ reporter) PMID:32814896
- nlp-3 (Neuropeptide-Like Protein): (Nematoda Life Stage, in situ reporter) PMID:30677018
- irx-1 (Putative iroquois-class homeodomain protein irx-1): (L4 larva Ce, in situ reporter) PMID:32814896
- ceh-74 (Homeobox domain-containing protein): (L4 larva Ce, in situ reporter) PMID:32814896
- ceh-39 (Homeobox protein ceh-39): (L4 larva Ce, in situ reporter) PMID:32814896
- nmr-1 (LITAF domain-containing protein): (Nematoda Life Stage, in situ reporter) PMID:33378642
- lin-11 (Protein lin-11): (L4 larva Ce, expression assay) PMID:32814896
- ceh-82 (Homeobox domain-containing protein): (L4 larva Ce, in situ reporter) PMID:32814896
- ceh-88 (Homeobox domain-containing protein): (L4 larva Ce, in situ reporter) PMID:32814896
- unc-4 (Homeobox protein unc-4): (Nematoda Life Stage, in situ reporter) PMID:24348272; (Nematoda Life Stage, in situ reporter) PMID:7555714; 2 more
- ceh-6 (Homeobox protein ceh-6): (L4 larva Ce, in situ reporter) PMID:32814896
- lgc-53 (Neur_chan_memb domain-containing protein): (Nematoda Life Stage, in situ reporter) PMID:27984591
- acc-4 (Acetylcholine-gated ion channel acc-4;Ligand-Gated ion Channel): (Nematoda Life Stage, in situ reporter) PMID:26705699
- dop-6 (G-protein coupled receptors family 1 profile domain-containing protein): (Nematoda Life Stage, in situ reporter) PMID:27984591; (Nematoda Life Stage, in situ reporter) PMID:33378642
- lin-41 (Protein lin-41): (Nematoda Life Stage, expression assay) PMID:35622497
- ceh-58 (Homeobox domain-containing protein): (L4 larva Ce, expression assay) PMID:32814896
- ceh-21 (Homeobox protein ceh-21): (L4 larva Ce, in situ reporter) PMID:32814896
- ceh-100 (Homeobox domain-containing protein): (L4 larva Ce, expression assay) PMID:32814896
- ceh-44 (Homeobox protein cut-like ceh-44): (L4 larva Ce, expression assay) PMID:32814896

Structure: AVFL
Interneuron, processes in ventral cord and ring, few synapses, left side
Identifier: WBbt:0005657
Parent terms: is a AVF; is a retrovesicular ganglion neuron
